Organism: Drosophila melanogaster
Source: Alliance of Genome Resources disease annotations
Evidence codes: IEA electronic annotation

Associated genes (1):
- Lcch3 (Ligand-gated chloride channel homolog 3): implicated via orthology, IEA based on GABRB3 (Hsa); IEA based on gabrb3 (Dre)

Disease: developmental and epileptic encephalopathy 43
A developmental and epileptic encephalopathy characterized by onset in the first year of life of seizures, global developmental delay, and mild to moderate intellectual disability that has material basis in heterozygous mutation in the GABRB3 gene on chromosome 15q11.
Identifier: DOID:0080447
Synonyms: DEE43; early infantile epileptic encephalopathy 43; EIEE43
Parent terms: is a early infantile epileptic encephalopathy; is a autosomal dominant disease; is a developmental and epileptic encephalopathy
